Organism: Mus musculus
Source: miEAA, GO Annotations indirect mature

microRNAs (1):
- mmu-miR-24-3p

microRNA set: peptidyl-tyrosine sulfation (GO:0006478)
